mitochondrial tyrosyl-tRNA aminoacylation
Homo sapiens, Gene Ontology annotations

The process of coupling tyrosine to tyrosyl-tRNA in a mitochondrion, catalyzed by tyrosyl-tRNA synthetase. In tRNA aminoacylation, the amino acid is first activated by linkage to AMP and then transferred to either the 2'- or the 3'-hydroxyl group of the 3'-adenosine residue of the tRNA.

Identifier: GO:0070184
Parent terms: is a tyrosyl-tRNA aminoacylation; is a tRNA aminoacylation for mitochondrial protein translation
Aspect: biological process
Evidence codes: IBA biological aspect of ancestor; IC inferred by curator; IMP mutant phenotype

Genes annotated directly (1):
- YARS2 (tyrosyl-tRNA synthetase 2): involved in, IC PMID:15779907; IMP PMID:20598274; IBA
